Transcription factor: GSX2 (GS homeobox 2)
Species: Homo sapiens
Database: ChEA3 tissue library, pancreas
Content: genes co-expressed with the factor in samples of this tissue

Co-expressed genes (300):
POU3F3, CRB2, POU3F2, UNCX, SLC6A5, PAX3, SEMA5B, NCAN, POU3F4, HOXD4, HES5, HOXD3, NEUROD4, RFX4, SOX3, DBX1, VANGL2, DPYSL5, CAMKV, CNTN2, FGFBP3, SOX1, CELSR2, FAM181A, RP11-325K19.6,
AC009336.19, LBX1, LRRC4B, CNTFR, RP11-216N14.5, OR5M3, SCRT2, NEUROG1, NEFL, MPPED1, STMN4, NHLH1, SALL1, HOXD1, PHF21B, MSI1, SLIT1, SDK2, CDKN1C, RP11-815I9.3, TLX3, TUBB2B, MEGF10, RHBDL3, WSB1,
PTPRS, ADGRB2, GFRA3, CARTPT, OTP, PCDH19, FNDC5, BRSK1, RCOR2, SOX2, RP11-179G8.1, ROBO3, SPSB4, FAM131B, NDNF, LHX5, IGDCC3, FOXB1, C2CD4C, NRARP, TFAP2B, MEX3B, NELL2, TTYH1, NHLH2,
GFRA1, P2RX3, FAM171A2, HOXC4, ZMYM3, CACNG7, LLGL1, GPR50, AUTS2, GPC2, SP8, RP11-580J4.1, ZIC1, MARCKS, ARK2C, ELFN1, CBARP, DCX, CECR2, PTCH1, NES, LRCH2, HAPLN2, RPRM, PTPRZ1,
SOX11, AC138647.1, NOVA2, BHLHE23, BOC, HES6, GPM6B, TRAV28, IER2, FAR2P1, IGF2, IGDCC4, SETD5, HES4, DOT1L, NEUROG2, TMEM178A, HOXA4, APC2, CASKIN1, CPZ, RP11-552E4.2, OR8X1P, EGR1, CCDC136,
CADM3, MAGED4, GAREM2, TMEM190, BRSK2, PPP2R3B, KCNH8, MYCN, PBXIP1, NPW, NRXN3, RP11-433A19.2, EFS, PRKCG, TLCD3B, HOXC5, LRRN1, GTF2IP1, NLGN2, CRABP1, WDR86, GREB1, LONRF2P2, BTG2, STOX2,
IRF2BPL, LCN9, TXNIP, NOTCH1, RP11-344E13.1, PRDM13, NINL, ATP1A3, CSN1S1, SHD, HIF3A, HS6ST2, GOLGA2P10, SYN3, KLF2P1, C2orf69P3, MEIS3, NKX1-1, BCAM, PRRT2, RP11-364B14.3, KDM6B, ZFHX4, FTCD, TBC1D26,
RNF44, NPAS4, MYCL, SLITRK2, PRKAB2, PPP1R2P4, RRP7BP, FAT4, KCNT2, NMNAT1P5, GPR173, FIGNL2, KATNBL1P5, RP4-669L17.8, MSL1, WNT6, GPC4, ACVR2B, SOX21, PAX7, ARID3A, TTLL10, NACAD, PTPRD, FAR2P4,
SUGP2, SRGAP3, RBM20, CXXC4, EVX2, HOXB2, NFRKB, KCND1, GRIPAP1, KIF26A, SBK1, SREBF2, PLD3, FAM219A, PURG, RND2, PNMA3, SCRT1, DNM1P50, NYAP1, CYP4F27P, UBR4, PLEKHG4B, PROC, FTH1P19,
B4GALNT4, DCC, IFT140, CH17-333M13.1, KCNH6, CABP2, GNG3, FZD9, C17orf107, RP11-656G20.1, RAD1P2, ARX, COL4A5, KLHDC8B, KLHL13, AFDN, GALNT16, IGFBP2, VPS37D, FLRT1, MOXD1, MID1IP1, ARHGAP33, IGLON5, KCNN1,
SYNGAP1, NR4A1, PRR5-ARHGAP8, QKI, HS3ST4, ASIC1, TMEM47, DLL1, PALM, PLP1, PLAG1, PLPPR3, MUM1, RP11-373A6.1, GTF2I, PI4KAP2, HOXA5, EBF4, RYR1, IFNA17, POFUT2, F7, CTB-167G5.7, HSPA2, GHC-602D8.2,
FOXN4, NR2F1, DTX4, RGPD1, FGD1, DLG4, DENND2A, PPP6R2P1, B3GAT1, LY6H, RP11-546B8.6, F8A2, PCDH8, ILDR2, MAGED4B, GDF3, FOSB, PCDH18, GOLGA6L9, RP11-325P15.1, SEMA6B, EMID1, H1-10, MYEF2, MAST1
